# Earp(WBbt:0006646)

Organism: Caenorhabditis elegans
Source: WormEnrichr library Anatomic Associations WormBase 2018
Set type: genes associated with an anatomical structure

Genes (9):
- pha-4 (Defective pharyngeal development protein 4)
- rsks-1 (Ribosomal protein S6 kinase beta)
- elt-2 (Transcription factor elt-2)
- F53H8.3 (Major facilitator superfamily (MFS) profile domain-containing protein)
- unc-32 (V-type proton ATPase 116 kDa subunit a 1)
- srh-2 (G protein-coupled receptor;Serpentine Receptor, class H)
- pax-3 (Paired box protein 3 homolog)
- F22B7.9 (uncharacterized protein)
- nhr-79 (Nuclear hormone receptor family member nhr-79;Nuclear receptor domain-containing protein)
